Gene list: hexosaminidase activity (GO:0015929)
Species: Caenorhabditis elegans
Database: WormEnrichr library GO Molecular Function AutoRIF
Set type: genes linked to the term through PubMed papers that mention both

Genes (10):
alfa-1, bre-5, C38H2.2, chhy-1, gana-1, hex-1, hex-2, hex-3, hex-4, hex-5
